# short finger

Organism: Homo sapiens
Source: Harmonizome dataset HPO Gene-Disease Associations
Set type: phenotype
Association: gene-phenotype associations by mapping disease genes to disease phenotypes
Measurement: association by data aggregation

Abnormally short finger associated with developmental hypoplasia. (Human Phenotype Ontology, HP_0009381)

Genes (122):
ZDHHC15, DHODH, RBPJ, WDR19, HESX1, ALOX12B, CHRND, GDF5, SEMA3E, TRPS1, FGFR2, FGFR3, LRP4, KCNJ8, RMRP, ARID1A, EIF2AK3, TRPV4, SMAD4, TFAP2A, IFT43, NOTCH1, CRKL, MASP1, PORCN,
MGP, FGFR1, EVC, RBBP8, NOG, DHCR7, ESCO2, CUL7, PUF60, ABCC9, PHF6, FIG4, PCNT, IHH, GGCX, EOGT, IFT122, CHD7, PIGV, OFD1, STAMBP, NFIX, WDR35, SALL4, CTSK,
SMARCB1, HOXA13, COMP, SLX4, HOXD13, CHRNA1, RUNX2, JAG1, SMARCA4, FANCC, PALB2, FANCE, BMP2, BMP4, NOTCH2, ABCA12, H19, RPS19, ZBTB20, GJA1, IRX5, DOCK6, RECQL4, CANT1, ROR2,
RAD51C, KMT2D, PTCH2, ARHGAP31, FAM111A, BMPR1B, WNT7A, SUFU, MAPK1, EDA2R, EDA, EVC2, SLC26A2, KMT2A, LMNA, MIR17HG, TBC1D24, POC1A, ACVR1, CLCN7, EIF4A3, SOX11, FANCD2, GATA1, KDM5C,
ARSL, ARID1B, GNAS, FLNA, SMARCE1, SETBP1, COL2A1, BRIP1, CHRNG, COL10A1, WNT5A, PTCH1, TBX3, BCR, ZMPSTE24, RPS6KA3, BRCA2, ACAN, FANCA, PTHLH, CHST3, GPC3

Link: http://compbio.charite.de/hpoweb/showterm?id=HP:0009381
